microRNA set: lysozyme activity (GO:0003796)
Species: Homo sapiens
Database: miEAA, GO Annotations indirect mature

microRNAs (37):
hsa-miR-873-3p, hsa-miR-372-5p, hsa-miR-6086, hsa-miR-661, hsa-miR-3689d, hsa-miR-371b-5p, hsa-miR-508-5p, hsa-miR-4252, hsa-miR-6516-5p, hsa-miR-4486, hsa-miR-6499-3p, hsa-miR-6720-5p, hsa-miR-377-5p, hsa-miR-455-3p, hsa-miR-616-5p, hsa-miR-6851-5p, hsa-miR-335-5p, hsa-miR-939-3p, hsa-miR-6512-3p, hsa-miR-6799-5p, hsa-miR-6729-5p, hsa-miR-4649-5p, hsa-miR-6849-3p, hsa-miR-4668-5p, hsa-miR-4537,
hsa-miR-4793-3p, hsa-miR-5186, hsa-miR-26b-5p, hsa-miR-7703, hsa-miR-6880-5p, hsa-miR-1247-3p, hsa-miR-373-5p, hsa-miR-6134, hsa-miR-3613-3p, hsa-miR-371a-5p, hsa-miR-7847-3p, hsa-miR-766-3p
